Organism: Homo sapiens
Source: Alliance of Genome Resources disease annotations
Evidence codes: IAGP association of genotype and phenotype

Associated genes (1):
- KRT1 (keratin 1): implicated, IAGP

Disease: keratosis palmoplantaris striata 3
A keratosis palmoplantaris striata that has material basis in heterozygous mutation in the keratin-1 gene (KRT1) on chromosome 12q13.
Identifier: DOID:0081110
Synonyms: Keratosis Palmoplantaris Striata III; KPPS3; palmoplantar keratoderma, striate form 3; palmoplantar keratoderma, striate form III; PPKS3; SPPK3
Parent terms: is a autosomal dominant disease; is a keratosis palmoplantaris striata
